# zymogen activation

Organism: Macaca mulatta
Source: Gene Ontology annotations
Aspect: biological process
Evidence codes: IBA biological aspect of ancestor; IEA electronic annotation; ISS sequence or structural similarity

The proteolytic processing of an inactive enzyme to an active form.

Genes annotated directly (4):
- CTSH (cathepsin H): involved in, IBA; IEA; ISS
- F12 (coagulation factor XII): involved in, IBA; IEA
- F9 (coagulation factor IX): involved in, IEA; IBA
- MMP14 (matrix metallopeptidase 14): involved in, IBA; IEA

Genes annotated directly: involved in, IBA (8):
PRSS12, C1R, KLK1, C1RL, HGFAC, KLK3, LOC709274, LOC719436

Genes annotated directly: involved in, IEA (8):
GZMK, CTSL, PLAT, CFD, MASP1, VSIR, A0A5F7Z7S8, FURIN

Further genes annotated to more specific terms (12):
PGK1, FGA, TMPRSS9, A0A5F7ZVW8, FGG, F11, PLAU, KLKB1, CUZD1, PLAUR, FGB, APOH

Identifier: GO:0031638
Synonyms: zymogen activation by proteolytic cleavage
Parent terms: is a protein processing
Child terms with annotated genes: plasminogen activation (12); trypsinogen activation (1)
